GO term: ceramide phosphoethanolamine synthase activity
Species: Drosophila melanogaster
Database: Gene Ontology annotations
Description: Catalysis of the reaction: an N-acyl-sphingoid base + CDP-ethanolamine = an N-acyl-sphingoid 1-phosphoethanolamine + CMP + H+.
Identifier: GO:0002950
Parent terms: is a phosphotransferase activity, for other substituted phosphate groups
Aspect: molecular function
Evidence codes: IBA biological aspect of ancestor; IDA direct assay; IEA electronic annotation; IMP mutant phenotype

Genes annotated directly (2):
- Cpes (Ceramide phosphoethanolamine synthase): enables, IDA PMID:23449981; IMP PMID:36713590; IEA
- SMSr (Sphingomyelin synthase related): enables, IBA
